striated muscle myosin thick filament
Macaca mulatta, Gene Ontology annotations

Bipolar filaments formed of polymers of a muscle-specific myosin II isoform, found in the middle of sarcomeres in myofibrils.

Identifier: GO:0005863
Parent terms: is a myosin filament; is a myofilament; part of sarcomere
Aspect: cellular component
Evidence codes: IEA electronic annotation

Genes annotated directly (2):
- TRIM32 (tripartite motif containing 32): located in, IEA
- MYBPC3 (myosin binding protein C3): located in, IEA
